microRNA set: copper-dependent protein binding
Species: Homo sapiens
Database: miEAA, miRPathDB GO Molecular function mature

microRNAs (2):
hsa-miR-92a-3p, hsa-miR-92b-3p
